Disease: Acrocallosal syndrome
Species: Homo sapiens
Database: Orphanet rare diseases and associated genes
Description: A rare polymalformative syndrome characterized by agenesis of corpus callosum (CC), distal anomalies of limbs, minor craniofacial anomalies and intellectual disability.
Identifier: ORPHA:36
Parent terms: is a Syndromic craniosynostosis; is a Syndrome with corpus callosum agenesis/dysgenesis as a major feature; is a Syndrome with limb duplication, polydactyly, syndactyly, and/or hyperphalangy; is a Multiple congenital anomalies/dysmorphic syndrome-intellectual disability; is a Genetic syndrome with corpus callosum agenesis/dysgenesis as a major feature; is a Genetic multiple congenital anomalies/dysmorphic syndrome-intellectual disability

Associated genes (2):
- GLI3 (GLI family zinc finger 3): disease-causing germline mutation(s), PMID:23633388 PMID:12414818
- KIF7 (kinesin family member 7): disease-causing germline mutation(s), PMID:21552264 PMID:23142271
